Organism: Rattus norvegicus
Source: Alliance of Genome Resources disease annotations
Evidence codes: IEA electronic annotation

Associated genes (1):
- Specc1l (sperm antigen with calponin homology and coiled-coil domains 1-like): implicated via orthology, IEA based on SPECC1L (Hsa)

Disease: oblique facial clefting 1
An orofacial cleft characterized by a congenital unilateral or bilateral oculo-facial defect beginning at the upper lip lateral to the Cupid's bow, then running lateral to the nasal wing, ending at the the lower eyelid lateral to the inferior punctum that has material basis in heterozygous mutation in the SPECC1L gene on chromosome 22q11.23.
Identifier: DOID:0111706
Synonyms: OBLFC1; oblique facial clefts; Oculomaxillofacial Dysostosis; oculomaxillofacial dysplasia with oblique facial clefts; Richieri Costa Gorlin syndrome; Tessier number 4 facial cleft
Parent terms: is a orofacial cleft; is a autosomal dominant disease; is a Crouzon syndrome; is a Maxillofacial Abnormalities; is a Eye Abnormalities
